Compounds and their targets, DGIdb
Organism: Homo sapiens

T2328: TACR1 (inhibitor; GuideToPharmacology)
FK-888: TACR1 (inhibitor; GuideToPharmacology); TACR2 (inhibitor; GuideToPharmacology)
OSANETANT: TACR1 (inhibitor; GuideToPharmacology); TACR3 (inhibitor; GuideToPharmacology); TACR2 (inhibitor; GuideToPharmacology)
ROLAPITANT: TACR1 (inhibitor; GuideToPharmacology, TTD)
LANEPITANT: TACR1 (inhibitor; GuideToPharmacology, TTD)
SLV-332: TACR2 (TTD)
[βALA8]NEUROKININ A-(4-10): TACR2 (agonist; GuideToPharmacology)
[125I]NKA (HUMAN, MOUSE, RAT): TACR2 (agonist; GuideToPharmacology)
HEMOKININ 1: TACR2 (agonist; GuideToPharmacology); TACR1 (agonist; GuideToPharmacology); TACR3 (agonist; GuideToPharmacology)
[PHE(ME)7]NEUROKININ B: TACR2 (agonist; GuideToPharmacology); TACR3 (agonist; GuideToPharmacology)
NEPADUTANT: TACR2 (inhibitor; ChEMBL, GuideToPharmacology, TTD)
IBODUTANT: TACR2 (inhibitor; ChEMBL, GuideToPharmacology, TTD)
SAREDUTANT: TACR2 (inhibitor; ChEMBL, GuideToPharmacology, TdgClinicalTrial); TACR3 (inhibitor; GuideToPharmacology); TACR1 (inhibitor; GuideToPharmacology)
R396: TACR2 (inhibitor; GuideToPharmacology)
SB 414240: TACR2 (inhibitor; GuideToPharmacology)
GR94800: TACR2 (inhibitor; GuideToPharmacology)
MEN10627: TACR2 (inhibitor; GuideToPharmacology)
GR 159897: TACR2 (inhibitor; GuideToPharmacology)
ZM 253270: TACR2 (inhibitor; GuideToPharmacology)
ZM-274773: TACR2 (inhibitor; GuideToPharmacology)
YM44778: TACR2 (inhibitor; GuideToPharmacology)
YM49598: TACR2 (inhibitor; GuideToPharmacology)
GR100679: TACR2 (inhibitor; GuideToPharmacology)
[3H]GR100679: TACR2 (inhibitor; GuideToPharmacology)
YM44781: TACR2 (inhibitor; GuideToPharmacology)
MEN 10376: TACR2 (inhibitor; GuideToPharmacology); RECQL (DTC)
TALNETANT: TACR2 (inhibitor; GuideToPharmacology); TACR3 (inhibitor; ChEMBL, GuideToPharmacology, TTD, TdgClinicalTrial)
SCH 206272: TACR2 (inhibitor; GuideToPharmacology); TACR3 (inhibitor; GuideToPharmacology); TACR1 (inhibitor; GuideToPharmacology)
GSK256471: TACR3 (DTC)
RO-4861497: TACR3 (DTC); TACR1 (DTC)
SB222200: TACR3 (TTD)
GSK1144814: TACR3 (TTD); TACR1 (TTD)
[125I][MEPHE7]NKB: TACR3 (agonist; GuideToPharmacology)
[PRO7]NEUROKININ B: TACR3 (agonist; GuideToPharmacology)
KASSININ: TACR3 (agonist; GuideToPharmacology); TACR1 (agonist; GuideToPharmacology)
ELEDOISIN: TACR3 (agonist; GuideToPharmacology); TACR1 (agonist; GuideToPharmacology)
NEUROKININ A: TACR3 (agonist; GuideToPharmacology); TACR1 (agonist; GuideToPharmacology); TACR2 (agonist; GuideToPharmacology)
SENKTIDE: TACR3 (agonist; GuideToPharmacology, TTD); ITGA4 (TTD)
ELINZANETANT: TACR3 (inhibitor; ChEMBL); TACR1 (inhibitor; ChEMBL)
FEZOLINETANT: TACR3 (inhibitor; ChEMBL, GuideToPharmacology)
